Organism: Homo sapiens
Source: miEAA, miRTarBase mature

microRNAs (6):
hsa-miR-92a-3p, hsa-miR-24-3p, hsa-miR-744-5p, hsa-miR-615-3p, hsa-miR-505-3p, hsa-miR-92b-3p

microRNA set: OGFR
